# DACH1 (dachshund family transcription factor 1)

Organism: Homo sapiens
Source: ChEA3, Enrichr query co-occurrence library
Content: the 300 genes that most often appear with the factor in gene lists submitted for enrichment analysis

Co-occurring genes (298):
DLEC1, EGR1, AURKB, PXDN, CXCL10, FOS, MEIS2, LRIG1, NCOA3, PTP4A3, EFNB2, VCAN, PCDH17, CXCR4, HOOK2, BHLHE40, KIT, ZBTB16, MEIS1, CADPS2, IGFBP5, DUSP6, ROBO2, PCDH7, ESRRG,
EPHA4, NFIA, DPYSL2, NR2F1, LPAR1, SEMA6A, SLIT2, BCL11A, EDNRB, PTPRD, MEF2C, NTRK2, SERPINB8, RUNX1T1, MRTFA, SEMA3C, CCND2, CXCL12, SOX4, CDH2, CDH11, SOX11, NR4A2, EBF1, METAP2,
TINAGL1, ZFHX3, CADM1, THBS1, ENPP2, FZD9, SORBS2, AUTS2, TCF7L2, HOOK1, ALDH1A1, MECOM, LGALS12, NFIB, ROBO1, EPHA7, FLRT3, NBEA, AFF3, NRCAM, SULF1, NR2F2, ZEB2, RARB, EFNA5,
SEMA6D, PBX1, ATF3, PLPPR3, CELSR1, IQGAP2, TOX, KCTD12, ALCAM, PLPP3, BMP2, PCDH9, SETBP1, PLCB1, NCAM1, DDR2, CDH6, DUSP12, CD44, FOSB, TOX3, ZFHX4, CACNA1A, THSD7A, TIMP3,
ID2, JAG1, MAF, SOX9, IGFBP3, DCLK1, SGK1, CHD6, CHEK2, TGFBR3, CCN2, GASK1B, LPL, KLF12, AHNAK, PROX1, FOXP2, SATB1, ADGRL3, GFRA1, CNTNAP2, EPHA3, MME, SEMA5A, CA2,
SEMA3A, PLXNA2, NEBL, FN1, TRPS1, GUCY1A1, CITED2, SOCS2, TXNIP, SOX6, NRP1, PCDHB16, JUN, ID3, CD36, MKI67, AKAP12, CPA4, IGF1R, CYP1B1, GATA3, MLF2, TOP2A, CDKN1C, FOXP1,
FGFR1, ADAMTS1, RGS2, ERBB4, KLF4, PROM1, ST8SIA4, PDZRN3, NPRL3, HHAT, ENC1, MAP1B, TNC, SLC8A1, ADGRL2, GJA1, IGFBP4, DUSP4, PLAGL1, BTG2, VEGFA, CXXC1, TSPAN7, TGFB2, CACNA2D1,
LEF1, PDK4, KITLG, ITPR1, MYB, ANGPT1, ID4, FST, KCNMA1, NEDD9, NCALD, NELL2, VAV3, MEST, ETS1, PTN, EPAS1, FAT4, CPE, SORL1, CDH13, MAFB, NEGR1, SMIM29, LGALSL,
SLC40A1, CLU, NCKAP5, CDH19, ETV1, PDPK1, PLK2, NR4A3, BCL11B, RORA, HDAC9, SLC7A11, CHD7, SELENOP, CAV1, COL1A1, APCDD1, FGFR2, PLXNC1, SOX5, PDE10A, TLE4, COL4A1, HECA, CCN1,
CCND1, PDE7B, IGFBP2, BCL2, ID1, IRS2, INHBA, CAMK2N1, TSPAN2, ANXA3, SHISA2, PDE4B, SFRP1, EGR2, ELMO1, RTN1, FLRT2, GPC6, VIM, SLC7A8, BACH2, ABCA1, RELN, CYFIP2, TRIB2,
EGLN3, KALRN, ANK3, CDKN1A, COL3A1, RRM2, EDIL3, KIF5C, HEY1, SLC4A4, SPON1, INPP4B, BASP1, NRXN1, CELF2, MN1, COL4A2, MYC, EBF3, DPYSL3, KDR, COL5A1, GHR, ABAT, POLR2D,
EFNA2, SULF2, CCL2, STXBP6, NEDD4L, FBN1, CXXC4, ATXN1, IRS1, TBX3, GPM6A, SESN3, WNT5A, PARM1, ZFP36L1, BMP4, NREP, PLA2G4A, ADM, EPHB1, PODXL, ITGB8, NR4A1
